Organism: Homo sapiens
Source: miEAA, TransmiR Transcription factors precursor

microRNAs (837):
hsa-let-7g hsa-let-7i hsa-mir-101-1 hsa-mir-101-2 hsa-mir-10392 hsa-mir-10393 hsa-mir-10394 hsa-mir-10395 hsa-mir-10396a hsa-mir-10397 hsa-mir-10399 hsa-mir-103a-1 hsa-mir-103a-2 hsa-mir-10400 hsa-mir-10523 hsa-mir-10525 hsa-mir-106b hsa-mir-107 hsa-mir-11401 hsa-mir-1178 hsa-mir-1180 hsa-mir-1181 hsa-mir-1182 hsa-mir-1183 hsa-mir-1184-1
hsa-mir-12114 hsa-mir-12115 hsa-mir-12119 hsa-mir-12121 hsa-mir-12122 hsa-mir-12127 hsa-mir-12129 hsa-mir-12130 hsa-mir-12132 hsa-mir-12133 hsa-mir-12136 hsa-mir-1225 hsa-mir-1226 hsa-mir-1227 hsa-mir-1228 hsa-mir-1229 hsa-mir-1233-1 hsa-mir-1233-2 hsa-mir-1234 hsa-mir-1236 hsa-mir-1237 hsa-mir-1238 hsa-mir-1244-1 hsa-mir-1244-4 hsa-mir-1248
hsa-mir-1250 hsa-mir-1255a hsa-mir-1255b-2 hsa-mir-1256 hsa-mir-126 hsa-mir-1266 hsa-mir-1267 hsa-mir-1268b hsa-mir-1271 hsa-mir-1276 hsa-mir-1277 hsa-mir-1278 hsa-mir-128-1 hsa-mir-1281 hsa-mir-1284 hsa-mir-1285-1 hsa-mir-1287 hsa-mir-1288 hsa-mir-1289-1 hsa-mir-1290 hsa-mir-1291 hsa-mir-1292 hsa-mir-1293 hsa-mir-1294 hsa-mir-1296
hsa-mir-1302-10 hsa-mir-1302-11 hsa-mir-1302-2 hsa-mir-1302-3 hsa-mir-1302-4 hsa-mir-1302-9 hsa-mir-1303 hsa-mir-1304 hsa-mir-1306 hsa-mir-1307 hsa-mir-130b hsa-mir-1322 hsa-mir-1343 hsa-mir-135b hsa-mir-140 hsa-mir-141 hsa-mir-142 hsa-mir-144 hsa-mir-145 hsa-mir-1469 hsa-mir-146a hsa-mir-146b hsa-mir-148a hsa-mir-148b hsa-mir-151a
hsa-mir-153-1 hsa-mir-153-2 hsa-mir-1537 hsa-mir-1538 hsa-mir-1539 hsa-mir-15a hsa-mir-15b hsa-mir-16-1 hsa-mir-16-2 hsa-mir-17 hsa-mir-181a-2 hsa-mir-181b-2 hsa-mir-1825 hsa-mir-1843 hsa-mir-185 hsa-mir-186 hsa-mir-188 hsa-mir-18a hsa-mir-1908 hsa-mir-1909 hsa-mir-190a hsa-mir-191 hsa-mir-1914 hsa-mir-1915 hsa-mir-192
hsa-mir-193a hsa-mir-193b hsa-mir-194-2 hsa-mir-1976 hsa-mir-19a hsa-mir-19b-1 hsa-mir-200c hsa-mir-20a hsa-mir-21 hsa-mir-210 hsa-mir-2110 hsa-mir-2116 hsa-mir-219a-1 hsa-mir-22 hsa-mir-223 hsa-mir-224 hsa-mir-2276 hsa-mir-2277 hsa-mir-2278 hsa-mir-2355 hsa-mir-23a hsa-mir-23b hsa-mir-24-1 hsa-mir-24-2 hsa-mir-2467
hsa-mir-25 hsa-mir-26a-1 hsa-mir-26a-2 hsa-mir-26b hsa-mir-27a hsa-mir-27b hsa-mir-28 hsa-mir-2861 hsa-mir-2909 hsa-mir-29b-2 hsa-mir-29c hsa-mir-301a hsa-mir-301b hsa-mir-3064 hsa-mir-30b hsa-mir-30c-1 hsa-mir-30d hsa-mir-30e hsa-mir-3115 hsa-mir-3116-1 hsa-mir-3121 hsa-mir-3122 hsa-mir-3124 hsa-mir-3125 hsa-mir-3127
hsa-mir-3128 hsa-mir-3130-2 hsa-mir-3132 hsa-mir-3133 hsa-mir-3134 hsa-mir-3135a hsa-mir-3136 hsa-mir-3137 hsa-mir-3138 hsa-mir-3139 hsa-mir-3140 hsa-mir-3142 hsa-mir-3143 hsa-mir-3145 hsa-mir-3146 hsa-mir-3150a hsa-mir-3153 hsa-mir-3155a hsa-mir-3157 hsa-mir-3158-1 hsa-mir-3159 hsa-mir-3160-1 hsa-mir-3162 hsa-mir-3163 hsa-mir-3164
hsa-mir-3165 hsa-mir-3170 hsa-mir-3173 hsa-mir-3174 hsa-mir-3175 hsa-mir-3176 hsa-mir-3177 hsa-mir-3178 hsa-mir-3180-1 hsa-mir-3180-2 hsa-mir-3180-3 hsa-mir-3180-4 hsa-mir-3180-5 hsa-mir-3184 hsa-mir-3188 hsa-mir-3189 hsa-mir-3190 hsa-mir-3191 hsa-mir-3192 hsa-mir-3193 hsa-mir-3198-1 hsa-mir-3198-2 hsa-mir-3199-2 hsa-mir-32 hsa-mir-3202-1
hsa-mir-320a hsa-mir-320b-1 hsa-mir-320b-2 hsa-mir-320e hsa-mir-326 hsa-mir-335 hsa-mir-338 hsa-mir-339 hsa-mir-33a hsa-mir-33b hsa-mir-340 hsa-mir-342 hsa-mir-345 hsa-mir-34a hsa-mir-3605 hsa-mir-3609 hsa-mir-361 hsa-mir-3610 hsa-mir-3611 hsa-mir-3613 hsa-mir-3614 hsa-mir-3615 hsa-mir-3618 hsa-mir-362 hsa-mir-3620
hsa-mir-3622b hsa-mir-3646 hsa-mir-3648-2 hsa-mir-3649 hsa-mir-3650 hsa-mir-3651 hsa-mir-3652 hsa-mir-3654 hsa-mir-3655 hsa-mir-3657 hsa-mir-3658 hsa-mir-365a hsa-mir-365b hsa-mir-3661 hsa-mir-3662 hsa-mir-3667 hsa-mir-3671 hsa-mir-3675 hsa-mir-3677 hsa-mir-3678 hsa-mir-3680-2 hsa-mir-3684 hsa-mir-3688-2 hsa-mir-3691 hsa-mir-3692
hsa-mir-374a hsa-mir-374b hsa-mir-378a hsa-mir-378d-2 hsa-mir-378j hsa-mir-3909 hsa-mir-3912 hsa-mir-3913-1 hsa-mir-3913-2 hsa-mir-3917 hsa-mir-3922 hsa-mir-3926-1 hsa-mir-3928 hsa-mir-3936 hsa-mir-3939 hsa-mir-3940 hsa-mir-3941 hsa-mir-3942 hsa-mir-3944 hsa-mir-3960 hsa-mir-421 hsa-mir-423 hsa-mir-424 hsa-mir-425 hsa-mir-4257
hsa-mir-4258 hsa-mir-4263 hsa-mir-4285 hsa-mir-4292 hsa-mir-4295 hsa-mir-4306 hsa-mir-4308 hsa-mir-4309 hsa-mir-4315-1 hsa-mir-4315-2 hsa-mir-4317 hsa-mir-4320 hsa-mir-4322 hsa-mir-4326 hsa-mir-4420 hsa-mir-4422 hsa-mir-4429 hsa-mir-4434 hsa-mir-4435-1 hsa-mir-4435-2 hsa-mir-4438 hsa-mir-4440 hsa-mir-4441 hsa-mir-4442 hsa-mir-4444-1
hsa-mir-4444-2 hsa-mir-4448 hsa-mir-4449 hsa-mir-4453 hsa-mir-4458 hsa-mir-4466 hsa-mir-4467 hsa-mir-4469 hsa-mir-4470 hsa-mir-4473 hsa-mir-4474 hsa-mir-4479 hsa-mir-4485 hsa-mir-4489 hsa-mir-4492 hsa-mir-4498 hsa-mir-4499 hsa-mir-4503 hsa-mir-4504 hsa-mir-4506 hsa-mir-4508 hsa-mir-4511 hsa-mir-4512 hsa-mir-4514 hsa-mir-4515
hsa-mir-4516 hsa-mir-4517 hsa-mir-4519 hsa-mir-451a hsa-mir-451b hsa-mir-452 hsa-mir-4520-2 hsa-mir-4522 hsa-mir-4523 hsa-mir-4534 hsa-mir-454 hsa-mir-455 hsa-mir-4632 hsa-mir-4633 hsa-mir-4635 hsa-mir-4638 hsa-mir-4639 hsa-mir-4641 hsa-mir-4642 hsa-mir-4644 hsa-mir-4646 hsa-mir-4647 hsa-mir-4648 hsa-mir-4651 hsa-mir-4653
hsa-mir-4654 hsa-mir-4655 hsa-mir-4657 hsa-mir-4658 hsa-mir-4659a hsa-mir-4660 hsa-mir-4665 hsa-mir-4666a hsa-mir-4667 hsa-mir-4668 hsa-mir-4669 hsa-mir-4672 hsa-mir-4676 hsa-mir-4677 hsa-mir-4678 hsa-mir-4680 hsa-mir-4681 hsa-mir-4683 hsa-mir-4685 hsa-mir-4688 hsa-mir-4690 hsa-mir-4691 hsa-mir-4692 hsa-mir-4695 hsa-mir-4699
hsa-mir-4700 hsa-mir-4701 hsa-mir-4706 hsa-mir-4707 hsa-mir-4709 hsa-mir-4710 hsa-mir-4712 hsa-mir-4716 hsa-mir-4721 hsa-mir-4722 hsa-mir-4723 hsa-mir-4724 hsa-mir-4725 hsa-mir-4726 hsa-mir-4727 hsa-mir-4728 hsa-mir-4729 hsa-mir-4730 hsa-mir-4732 hsa-mir-4733 hsa-mir-4734 hsa-mir-4736 hsa-mir-4738 hsa-mir-4741 hsa-mir-4742
hsa-mir-4743 hsa-mir-4744 hsa-mir-4745 hsa-mir-4747 hsa-mir-4748 hsa-mir-4749 hsa-mir-4750 hsa-mir-4751 hsa-mir-4753 hsa-mir-4754 hsa-mir-4755 hsa-mir-4757 hsa-mir-4758 hsa-mir-4761 hsa-mir-4762 hsa-mir-4764 hsa-mir-4765 hsa-mir-4766 hsa-mir-4767 hsa-mir-4769 hsa-mir-4771-2 hsa-mir-4774 hsa-mir-4775 hsa-mir-4777 hsa-mir-4779
hsa-mir-4781 hsa-mir-4782 hsa-mir-4784 hsa-mir-4785 hsa-mir-4786 hsa-mir-4795 hsa-mir-4797 hsa-mir-4800 hsa-mir-4802 hsa-mir-4803 hsa-mir-4804 hsa-mir-484 hsa-mir-486-1 hsa-mir-491 hsa-mir-4999 hsa-mir-499a hsa-mir-5001 hsa-mir-5003 hsa-mir-5004 hsa-mir-5006 hsa-mir-5009 hsa-mir-500a hsa-mir-500b hsa-mir-501 hsa-mir-5010
hsa-mir-502 hsa-mir-503 hsa-mir-5047 hsa-mir-505 hsa-mir-5087 hsa-mir-5088 hsa-mir-5090 hsa-mir-5091 hsa-mir-5093 hsa-mir-5094 hsa-mir-5187 hsa-mir-5188 hsa-mir-5189 hsa-mir-5192 hsa-mir-5193 hsa-mir-532 hsa-mir-544b hsa-mir-545 hsa-mir-548ac hsa-mir-548al hsa-mir-548am hsa-mir-548aq hsa-mir-548ar hsa-mir-548at hsa-mir-548au
hsa-mir-548aw hsa-mir-548b hsa-mir-548bb hsa-mir-548d-1 hsa-mir-548e hsa-mir-548h-3 hsa-mir-548j hsa-mir-548k hsa-mir-548l hsa-mir-548n hsa-mir-548o-2 hsa-mir-548s hsa-mir-548t hsa-mir-548u hsa-mir-548v hsa-mir-548x hsa-mir-550a-1 hsa-mir-550a-2 hsa-mir-550a-3 hsa-mir-553 hsa-mir-554 hsa-mir-555 hsa-mir-556 hsa-mir-558 hsa-mir-5581
hsa-mir-5582 hsa-mir-5584 hsa-mir-5585 hsa-mir-5587 hsa-mir-5588 hsa-mir-559 hsa-mir-5591 hsa-mir-562 hsa-mir-564 hsa-mir-567 hsa-mir-568 hsa-mir-5687 hsa-mir-569 hsa-mir-5690 hsa-mir-5692c-2 hsa-mir-5695 hsa-mir-5696 hsa-mir-5697 hsa-mir-5703 hsa-mir-5706 hsa-mir-5707 hsa-mir-574 hsa-mir-576 hsa-mir-578 hsa-mir-5787
hsa-mir-579 hsa-mir-580 hsa-mir-581 hsa-mir-583 hsa-mir-586 hsa-mir-589 hsa-mir-590 hsa-mir-591 hsa-mir-593 hsa-mir-595 hsa-mir-597 hsa-mir-601 hsa-mir-603 hsa-mir-607 hsa-mir-6070 hsa-mir-6073 hsa-mir-6075 hsa-mir-6076 hsa-mir-6077 hsa-mir-6079 hsa-mir-608 hsa-mir-6081 hsa-mir-6084 hsa-mir-609 hsa-mir-6090
hsa-mir-611 hsa-mir-612 hsa-mir-6124 hsa-mir-6125 hsa-mir-613 hsa-mir-6132 hsa-mir-6133 hsa-mir-616 hsa-mir-618 hsa-mir-619 hsa-mir-620 hsa-mir-621 hsa-mir-623 hsa-mir-624 hsa-mir-625 hsa-mir-626 hsa-mir-627 hsa-mir-628 hsa-mir-629 hsa-mir-632 hsa-mir-634 hsa-mir-635 hsa-mir-636 hsa-mir-637 hsa-mir-638
hsa-mir-639 hsa-mir-640 hsa-mir-641 hsa-mir-642a hsa-mir-643 hsa-mir-644a hsa-mir-647 hsa-mir-6501 hsa-mir-6504 hsa-mir-6505 hsa-mir-6506 hsa-mir-6508 hsa-mir-6509 hsa-mir-6511a-1 hsa-mir-6511b-1 hsa-mir-6512 hsa-mir-6513 hsa-mir-6514 hsa-mir-6515 hsa-mir-6516 hsa-mir-6529 hsa-mir-657 hsa-mir-658 hsa-mir-659 hsa-mir-660
hsa-mir-661 hsa-mir-664a hsa-mir-664b hsa-mir-671 hsa-mir-6717 hsa-mir-6721 hsa-mir-6727 hsa-mir-6728 hsa-mir-6729 hsa-mir-6730 hsa-mir-6732 hsa-mir-6733 hsa-mir-6734 hsa-mir-6735 hsa-mir-6736 hsa-mir-6737 hsa-mir-6738 hsa-mir-6739 hsa-mir-6740 hsa-mir-6741 hsa-mir-6742 hsa-mir-6743 hsa-mir-6745 hsa-mir-6747 hsa-mir-6748
hsa-mir-6749 hsa-mir-6750 hsa-mir-6751 hsa-mir-6752 hsa-mir-6753 hsa-mir-6754 hsa-mir-6755 hsa-mir-6756 hsa-mir-6757 hsa-mir-6758 hsa-mir-6759 hsa-mir-6761 hsa-mir-6762 hsa-mir-6764 hsa-mir-6766 hsa-mir-6767 hsa-mir-6769a hsa-mir-6769b hsa-mir-6770-1 hsa-mir-6770-3 hsa-mir-6771 hsa-mir-6772 hsa-mir-6773 hsa-mir-6775 hsa-mir-6776
hsa-mir-6777 hsa-mir-6778 hsa-mir-6779 hsa-mir-6780a hsa-mir-6780b hsa-mir-6781 hsa-mir-6783 hsa-mir-6784 hsa-mir-6785 hsa-mir-6786 hsa-mir-6787 hsa-mir-6789 hsa-mir-6790 hsa-mir-6793 hsa-mir-6796 hsa-mir-6797 hsa-mir-6798 hsa-mir-6799 hsa-mir-6800 hsa-mir-6801 hsa-mir-6802 hsa-mir-6803 hsa-mir-6804 hsa-mir-6805 hsa-mir-6806
hsa-mir-6807 hsa-mir-6808 hsa-mir-6809 hsa-mir-6810 hsa-mir-6812 hsa-mir-6813 hsa-mir-6814 hsa-mir-6816 hsa-mir-6817 hsa-mir-6818 hsa-mir-6819 hsa-mir-6820 hsa-mir-6821 hsa-mir-6822 hsa-mir-6823 hsa-mir-6824 hsa-mir-6825 hsa-mir-6826 hsa-mir-6827 hsa-mir-6829 hsa-mir-6830 hsa-mir-6831 hsa-mir-6832 hsa-mir-6833 hsa-mir-6834
hsa-mir-6835 hsa-mir-6836 hsa-mir-6837 hsa-mir-6838 hsa-mir-6839 hsa-mir-6840 hsa-mir-6842 hsa-mir-6843 hsa-mir-6844 hsa-mir-6845 hsa-mir-6846 hsa-mir-6847 hsa-mir-6848 hsa-mir-6849 hsa-mir-6850 hsa-mir-6851 hsa-mir-6852 hsa-mir-6853 hsa-mir-6854 hsa-mir-6855 hsa-mir-6856 hsa-mir-6857 hsa-mir-6859-1 hsa-mir-6859-3 hsa-mir-6861
hsa-mir-6862-1 hsa-mir-6862-2 hsa-mir-6864 hsa-mir-6865 hsa-mir-6866 hsa-mir-6868 hsa-mir-6869 hsa-mir-6870 hsa-mir-6871 hsa-mir-6873 hsa-mir-6874 hsa-mir-6875 hsa-mir-6876 hsa-mir-6877 hsa-mir-6878 hsa-mir-6879 hsa-mir-6881 hsa-mir-6882 hsa-mir-6883 hsa-mir-6884 hsa-mir-6885 hsa-mir-6886 hsa-mir-6889 hsa-mir-6890 hsa-mir-6892
hsa-mir-6893 hsa-mir-6894 hsa-mir-6895 hsa-mir-7-1 hsa-mir-7106 hsa-mir-7108 hsa-mir-7109 hsa-mir-7110 hsa-mir-7111 hsa-mir-7112 hsa-mir-7113 hsa-mir-7114 hsa-mir-7150 hsa-mir-7155 hsa-mir-718 hsa-mir-744 hsa-mir-760 hsa-mir-761 hsa-mir-762 hsa-mir-765 hsa-mir-766 hsa-mir-7703 hsa-mir-7704 hsa-mir-7705 hsa-mir-7706
hsa-mir-7845 hsa-mir-7846 hsa-mir-7847 hsa-mir-7851 hsa-mir-7854 hsa-mir-7974 hsa-mir-7976 hsa-mir-8055 hsa-mir-8063 hsa-mir-8064 hsa-mir-8066 hsa-mir-8072 hsa-mir-8075 hsa-mir-8077 hsa-mir-8082 hsa-mir-8085 hsa-mir-8086 hsa-mir-877 hsa-mir-922 hsa-mir-92a-1 hsa-mir-92b hsa-mir-93 hsa-mir-933 hsa-mir-939 hsa-mir-940
hsa-mir-941-1 hsa-mir-941-2 hsa-mir-941-3 hsa-mir-941-4 hsa-mir-941-5 hsa-mir-942 hsa-mir-943 hsa-mir-944 hsa-mir-95 hsa-mir-9718 hsa-mir-9851 hsa-mir-9898

microRNA set: HEY1
